microRNA set: positive regulation of calcium-mediated signaling (GO:0050850)
Species: Mus musculus
Database: miEAA, GO Annotations indirect mature

microRNAs (38):
- mmu-miR-1192
- mmu-miR-124-3p
- mmu-miR-17-5p
- mmu-miR-181a-5p
- mmu-miR-190a-5p
- mmu-miR-199a-5p
- mmu-miR-210-3p
- mmu-miR-2139
- mmu-miR-24-3p
- mmu-miR-26a-5p
- mmu-miR-297a-5p
- mmu-miR-297b-5p
- mmu-miR-297c-5p
- mmu-miR-3065-5p
- mmu-miR-3081-3p
- mmu-miR-30e-5p
- mmu-miR-324-3p
- mmu-miR-34a-5p
- mmu-miR-466d-5p
- mmu-miR-466h-5p
- mmu-miR-466i-5p
- mmu-miR-466j
- mmu-miR-466k
- mmu-miR-466l-5p
- mmu-miR-466m-5p
- mmu-miR-466n-5p
- mmu-miR-471-3p
- mmu-miR-488-3p
- mmu-miR-495-3p
- mmu-miR-503-5p
- mmu-miR-5101
- mmu-miR-669m-5p
- mmu-miR-696
- mmu-miR-741-3p
- mmu-miR-743a-3p
- mmu-miR-743b-3p
- mmu-miR-758-3p
- mmu-miR-7b-5p
